Isotretinoin
Homo sapiens, DSigDB

Evidence: text mining of abstracts

Genes named with it (7):
- CSF2 (colony stimulating factor 2): PMID 20879881, 20879881, 22869886, 22869886, 23386066, 19890606
- EGFR (epidermal growth factor receptor): PMID 22988651, 20225331, 21147868, 20215799, 22472354, 20346742
- IL2 (interleukin 2): PMID 20150637, 20150637, 22623917, 19880164, 19880164, 20879881
- INS (insulin): PMID 21720662, 23163983, 20804507, 22110774, 22870349, 20833146
- RARA (retinoic acid receptor alpha): PMID 23088909, 23322901, 20708044, 22110774, 23782583, 22180636
- RHO (rhodopsin): PMID 25008440, 23338233, 24518137, 21946003, 20482688, 20638138
- TNF (tumor necrosis factor): PMID 21564055, 22007948, 21253816, 20231491, 23600334, 22435970
